Organism: Drosophila melanogaster
Source: FlyBase gene groups

Members (6):
blp, CG11779, CG1409, CG7394, Hsc70-5, Roe1

Gene group: Presequence translocase-associated motor subunits (PAM)
Identifier: FBgg0001908
Parent terms: subgroup of Tim23 translocase of inner mitochondrial membrane complex subunits (TIMM23)
